Phenotype: mitotic spindle midzone assembly
Species: Danio rerio
Database: ZFIN single-gene phenotypes, by affected structure or process
Description: The cell cycle process in which the aggregation, arrangement and bonding together of a set of components forms the spindle midzone.
Identifier: GO:0051256
Synonyms: mitotic spindle midzone biogenesis; mitotic spindle midzone biosynthesis; mitotic spindle midzone formation; spindle midzone assembly involved in mitosis; spindle midzone biogenesis involved in mitosis; spindle midzone formation involved in mitosis
Parent terms: is a spindle midzone assembly; is a mitotic cell cycle process; part of mitotic spindle elongation; part of mitotic spindle assembly
Aspect: biological process

Genes whose perturbation gives this phenotype (1):
- ewsr1a (EWS RNA binding protein 1a): (process quality) ewsr1a<zm00260171Tg/zm00260171Tg> ZDB-PUB-160826-8
